# lipoma

Organism: Xenopus laevis
Source: Alliance of Genome Resources disease annotations
Evidence codes: IEA electronic annotation

A cell type benign neoplasm that is composed of lipocytes.

Associated genes (2):
- hmga2.S (high mobility group AT-hook 2 S homeolog): implicated via orthology, IEA based on HMGA2 (Hsa)
- hmga2.L (high mobility group AT-hook 2 L homeolog): implicated via orthology, IEA based on HMGA2 (Hsa)

Further genes annotated to more specific terms (2):
pik3ca.L, pik3ca.S

Identifier: DOID:3315
Synonyms: atypical lipoma; atypical lipomas; benign lipomatous tumor; benign tumor of adipose tissue; Fatty Tumor; Hibernoma
Parent terms: is a cell type benign neoplasm; is a connective tissue benign neoplasm; is a Adipose Tissue Neoplasms
Child terms with annotated genes: CLOVES syndrome (2)
